Organism: Nakaseomyces glabratus CBS 138
Source: Candida Genome Database phenotype annotations

Genes whose perturbation gives this phenotype (4):
- TPO1_2 (MFS transporter): null, haploid, classical genetics PMID:26512119
- TPO3: null, haploid, classical genetics PMID:24576949
- TPO1_1: null, haploid, classical genetics PMID:26512119
- TRK1 (Trk1p): null, haploid, classical genetics PMID:27058598

Phenotype: resistance to chemicals: decreased (spermine)
Parent terms: is a resistance to chemicals: decreased
